Renal Hypodysplasia/Aplasia 4
Homo sapiens, Rat Genome Database disease ontology annotations

This disease is characterized by bilateral renal agenesis, with severely reduced to absent amniotic fluid during pregnancy. Caused by homozygous mutation in the GFRA1 gene on chromosome 10q25.

Identifier: DOID:9005365
Synonyms: GFRA1-RELATED CONDITION; RHDA4
Parent terms: is a renal agenesis
Evidence codes: IAGP association of genotype and phenotype

Genes annotated directly (1):
- GFRA1 (GDNF family receptor alpha 1): IAGP from ClinVar; IAGP from OMIM; IAGP from ClinVar PMID:25741868
